Ell (elongation factor RNA polymerase II)
Mus musculus, TFLink, small- and large-scale evidence

Targets (480):
1110004F10Rik, 2210016L21Rik, 9430015G10Rik, Aak1, Abcf2, Abraxas2, Acad8, Ado, Ahsa1, Akt1s1, Alg12, Alkbh8, Alyref2, Amd1, Ap2m1, Ap2s1, Aplf, Arid4b, Arv1, Asl, Atp5f1d, Atp5mf, Atp5po, AU040320, Aup1,
Azi2, Bad, Banp, Bcl2l12, Birc5, Brd3, Brd8, Bscl2, Btrc, Bub1b, Bub3, Ca11, Calcoco1, Calr3, Camkmt, Caml, Capn15, Carf, Catspere2, Catsperg1, Ccdc107, Ccdc124, Ccdc146, Ccdc163, Ccdc167,
Ccdc174, Ccdc191, Ccdc77, Ccp110, Ccpg1, Cct3, Cdc26, Cdc40, Cdca3, Cdca4, Cdk19, Cdk5, Cdk5rap2, Cenpl, Cep128, Cep170, Cep290, Cep350, Cep57l1, Cep97, Cert1, Chchd4, Chmp4b, Chst10, Ciao2a,
Cilk1, Clba1, Clpb, Cnih4, Cnot4, Cops7b, Cpap, Cradd, Crat, Crcp, Crebl2, Creld2, Crtc2, Csrnp2, Ctdp1, Ctu1, Cuedc2, Cwc22, Cxxc1, Cyb5d1, Daam1, Dars2, Daxx, Dcps, Dcun1d4,
Ddx23, Ddx3x, Dedd, Desi2, Dffa, Dgat1, Dnajc17, Dnajc18, Dnm1l, Dut, Dync1i2, Eapp, Edem2, Eef1a1, Efcab12, Eloc, Eml6, En2, Eny2, Eprs1, Erp44, Esrp2, Exoc7, Exosc2, Fam168a,
Fam185a, Fam222a, Farsa, Fastkd1, Fbf1, Fbxo38, Fbxo46, Fbxo48, Fbxo9, Fbxw11, Fdps, Fem1a, Fen1, Fgf4, Fis1, Fiz1, Foxa3, Foxn4, Fto, Fyco1, Galm, Galnt2, Gfus, Ggps1, Gm21985,
Gm43738, Gm49342, Gm7008, Gmpr2, Gnai2, Gpr108, Grcc10, Grk4, Gsk3a, Gspt1, Gtf2h4, Gtf2i, Gtf3c6, Gtpbp2, H1f1, H1f2, H1f3, H1f4, H1f5, H2ac11, H2ac12, H2ac13, H2ac15, H2ac22, H2ac23,
H2ac4, H2ac6, H2ac7, H2ac8, H2ax, H2bc12, H2bc18, H2bc22, H2bc3, H2bc4, H2bc7, H3-3a, H3c1, H3c2, H4c1, Hacd2, Hcfc1, Hepacam2, Higd2a, Hist1h2ap, Hmbox1, Hmga1, Hsp90b1, Hspa13, Hsph1,
Htra2, Ifrd1, Ifrd2, Ift20, Ift70a1, Iftap, Ing3, Inpp5b, Ints9, Invs, Irf3, Itpr1, Josd2, Kat7, Kbtbd7, Kctd21, Khdc4, Kif13b, Kif20a, Klf2, Klhl26, Knstrn, Kpna3, Krr1, Lamtor2,
Lcorl, Lemd1, Lemd2, Letm1, Lig1, Lmnb2, Lmtk3, Lrrc41, Lta4h, Luc7l, M6pr, Maf1, Map1lc3b, Mau2, Mcmbp, Med25, Men1, Mettl3, Mgme1, Micos13, Mindy1, Mitf, Mkks, Mmachc, Mpi,
Mrpl34, Mrpl50, Mrps25, N4bp1, N4bp2l2, Naa38, Napb, Napepld, Ncdn, Ncln, Ndc1, Ndrg3, Ndufb5, Ndufs2, Nedd8, Neil1, Nfkbib, Nop14, Nop16, Nudt13, Nutf2, Odad3, Odr4, Ormdl3, Otud4,
Oxsr1, Pa2g4, Pafah2, Pcbp1, Pcm1, Pdcd10, Pde6d, Pemt, Phb1, Phf12, Phf13, Phf23, Phf8, Phlpp1, Pierce2, Pkp2, Plekha1, Plekhm1, Pnp, Poldip3, Polk, Polr2a, Ppcdc, Ppp1r12b, Pprc1,
Prcc, Prepl, Prkcsh, Prpf4, Prpsap1, Prr14, Psmb5, Ptdss2, Ptgdr, Ptpa, Qars1, Qtrt2, R3hdm1, Rab13, Rab29, Rab3c, Rab7, Rabac1, Ralbp1, Ranbp10, Rangap1, Rbm47, Rbm6, Rcc1l, Rdm1,
Rexo2, Ric8b, Rif1, Rnaseh2c, Rnf44, Rpgrip1l, Rpia, Rpp30, Rps27, Rrm1, Rsbn1, Rubcn, Scaf1, Scrib, Sdccag8, Sec11c, Sec61a1, Serbp1, Serpini1, Sesn1, Setmar, Sh3bp5l, Sharpin, Sipa1l3, Sirt2,
Sirt4, Slc12a6, Slc25a34, Slc27a4, Slc35b4, Slc35e2, Slc3a2, Slc4a2, Slc68a1, Slmap, Slx4ip, Smarcal1, Smim13, Smim30, Smim33, Smpd3, Snapc3, Snx1, Snx16, Snx27, Snx5, Spcs2, Spink10, Srprb, St3gal2,
Stk25, Stradb, Sult6b1, Supt5, Swt1, Sympk, Syngr1, Syt3, Szrd1, Tacc3, Taf6, Tango6, Tarbp2, Tbc1d17, Tbl1xr1, Tbx6, Tex14, Tfeb, Thrap3, Thyn1, Tial1, Timm13, Timm21, Timm22, Tmem101,
Tmem11, Tmem115, Tmem129, Tmem160, Tmem231, Tmem258, Tmem43, Tmem63b, Tmtc3, Tnfaip1, Tomm40l, Tor1a, Tor2a, Tpgs1, Tpr, Traf7, Trak2, Trappc2b, Trir, Trmt1l, Tsnaxip1, Tssc4, Ttc13, Ttc33, Tti2,
Tufm, Txndc15, Txnip, Ubqln4, Unk, Upf3b, Uqcr10, Uqcrh, Usf1, Usp31, Usp35, Usp40, Usp48, Usp5, Vcpip1, Vipas39, Vps35l, Vps50, Vrk1, Wasf1, Wbp2, Wdpcp, Wdr12, Wnk1, Wrnip1,
Xrra1, Zbtb7a, Zcchc8, Zfas1, Zfp1, Zfp189, Zfp235, Zfp354a, Zfp354b, Zfp354c, Zfp37, Zfp46, Zfp524, Zfp553, Zfp583, Zfp607b, Zfp637, Zfp672, Zfp933, Zfp94, Zfyve1, Zfyve19, Zim1, Zmat5, Znfx1,
Zranb3, Zscan22, Zswim9, Zup1, Zw10
